Nilgiritragus hylocrius: curated Gene Ontology annotations
Source: UniProt-GOA
Evidence codes: ISS sequence or structural similarity

mitochondrial inner membrane (cellular component, GO:0005743)
- MT-CYB (Cytochrome b): located in, ISS
